CWF19L2 (Homo sapiens): relations recorded in MSigDB transcription factor motif sets

CWF19L2 has its expression controlled by FOXO4; ZEB1.